Gene list: Bronchopulmonary Dysplasia
Species: Homo sapiens
Database: Enrichr library DisGeNET
Set type: genes associated with a disease
Resource: https://www.disgenet.org

Genes (187):
SST SFTPA2 CYP1A1 PTGS2 GNAS PDGFRA EML2 DGKH ZNF410 GATA6 SCN8A MMP16 P2RX7 PCNA AKT1 PDGFRB SLC18A2 NFKBIA AHR CALB2 VDR ZNF804A GRN VEGFA BDNF
CCN2 PDE10A CXCL12 KCNQ2 BRD1 WASHC1 HDAC2 TNF SFTPB IL18R1 GABRB2 IL10 DYM AGTR1 SLCO6A1 PLOD3 SFTPA1 SIPA1 CLDN18 LOXL2 CD44 FGF10 HSP90AA1 TSPAN8 CTSG
UGT1A1 ABCA3 TNC FN1 ZBED4 MMP9 KMT2A PBRM1 ENG GSTK1 NFE2L2 TLR5 ADA SLC6A2 SERPINB1 SCGB3A2 CXCR4 GSK3B MTHFR DAG1 GPNMB IRAK1 TRAF1 CRH TIMP1
LOXL1 GRIK2 LMAN2L TGFB1 MIR206 DRD4 NOS3 CHRM2 F3 IMPA2 INTU IGF1 FGF7 NFKB1 TLR4 ETNPPL IL18 CMKLR1 MIF CYP2B6 GAD2 CRISPLD2 NLRP3 REN IFNG
EML5 BPI IL6 FGFR2 SOD2 TIRAP DNMT1 NPL LOX HTR2C TXN ANK3 GCH1 PRSS2 KCNA3 IPO13 ACE AIMP1 PVALB NPAS3 GSTP1 ANGPT1 MIR219A1 SYNJ1 KDR
SLC6A4 VAPA NRN1 BCL2 SLC6A3 POSTN MSC SLC18A1 NQO1 MPO SELL IL1B TENM4 MMP2 SPOCK2 GSTA6P TLR6 GAD1 SFTPD SIRT1 DISC1 MIR489 MT-CO2 KCNQ3 ELN
CACNA1C COMT MCHR1 ERBB4 IL1RN TLR2 HMOX1 TPH1 LLGL1 SFTPC SMARCA4 HDAC1 NRG1 PLOD2 PRTN3 ELANE TGFA TPH2 NR3C1 F7 NIF3L1 WASH6P TAC1 CACNA2D4 FOXM1
MPPE1 NPSR1 CCL24 MIXL1 PPARG XBP1 SCN4B TIMP2 SLC1A2 EGFR F2RL1 PC
